protein geranylgeranyltransferase activity
Rattus norvegicus, Gene Ontology annotations

Catalysis of the covalent addition of a geranylgeranyl (20-carbon isoprenoid) group via thioether linkages to a cysteine residue at or near the C terminus of a protein.

Identifier: GO:0004661
Synonyms: protein-cysteine geranylgeranyltransferase activity
Parent terms: is a protein prenyltransferase activity
Child terms with annotated genes: CAAX-protein geranylgeranyltransferase activity (2); Rab geranylgeranyltransferase activity (4)
Aspect: molecular function
Evidence codes: EXP inferred from experiment; IEA electronic annotation; ISO sequence orthology; ISS sequence or structural similarity

Genes annotated directly (5):
- Fnta (farnesyltransferase, CAAX box, subunit alpha): enables, EXP PMID:14609943; EXP PMID:19219049; ISS; IEA; 1 more
- Pggt1b (protein geranylgeranyltransferase type I subunit beta): enables, EXP PMID:14609943; IEA; ISS; ISO
- Ptar1 (protein prenyltransferase alpha subunit repeat containing 1): enables, IEA
- Rabggta (Rab geranylgeranyltransferase subunit alpha): enables, EXP PMID:18756270; EXP PMID:19894725; EXP PMID:21520375; EXP PMID:22963166; 2 more
- Rabggtb (Rab geranylgeranyltransferase subunit beta): enables, EXP PMID:18399557; EXP PMID:18756270; EXP PMID:19894725; EXP PMID:22480322; 4 more
